(S)-3-amino-2-methylpropionate:2-oxoglutarate transaminase activity
Rattus norvegicus, Gene Ontology annotations

Catalysis of the reaction: (S)-3-amino-2-methylpropanoate + 2-oxoglutarate = 2-methyl-3-oxopropanoate + L-glutamate.

Identifier: GO:0047298
Synonyms: (S)-3-amino-2-methylpropionate aminotransferase activity; (S)-3-amino-2-methylpropionate transaminase activity
Parent terms: is a transaminase activity
Aspect: molecular function
Evidence codes: IDA direct assay; IEA electronic annotation

Genes annotated directly (1):
- Abat (4-aminobutyrate aminotransferase): enables, IDA PMID:10989446; IEA
